Organism: Homo sapiens
Source: Enrichr library IDG Drug Targets 2022
Set type: protein targets of a drug or compound
Resource: https://drugcentral.org/

Genes (14):
PDE10A, PDE11A, PDE1A, PDE1B, PDE2A, PDE3A, PDE3B, PDE4A, PDE4B, PDE4C, PDE4D, PDE5A, PDE6A, PDE9A

Gene set: Vardenafil
